Disease: contractures, pterygia, and spondylocarpotarsal fusion syndrome 1B
Species: Danio rerio
Database: Alliance of Genome Resources disease annotations
Description: A contractures, pterygia, and spondylocarpotarsal fusion syndrome that is characterized by contractures of proximal and distal joints, pterygia involving the neck, elbows, fingers, and/or knees, and variable vertebral, carpal, and tarsal fusions and that has material basis in compound heterozygous mutation in the MYH3 gene on chromosome 17p13.
Identifier: DOID:0081322
Synonyms: Autosomal recessive multiple pterygium syndrome; contractures, pterygia, and variable skeletal fusions syndrome 1B; CPSFS1B; CPSKF1B
Parent terms: is a autosomal recessive disease; is a contractures, pterygia, and spondylocarpotarsal fusion syndrome
Evidence codes: IEA electronic annotation

Associated genes (1):
- myhz1.2 (myosin, heavy polypeptide 1.2, skeletal muscle): implicated via orthology, IEA based on MYH3 (Hsa)
